BSND (Homo sapiens): relations recorded in MSigDB transcription factor motif sets

BSND has its expression controlled by ATF1; ATF3; HNF1A; LEF1.